Organism: Homo sapiens
Source: miEAA, miRPathDB GO Biological process mature

microRNAs (2):
- hsa-miR-9-3p
- hsa-miR-140-5p

microRNA set: regulation of development heterochronic
